GO term: regulation of cholesterol metabolic process
Species: Gallus gallus
Database: Gene Ontology annotations
Description: Any process that modulates the rate, frequency, or extent of cholesterol metabolism, the chemical reactions and pathways involving cholesterol, cholest-5-en-3 beta-ol, the principal sterol of vertebrates and the precursor of many steroids, including bile acids and steroid hormones.
Identifier: GO:0090181
Parent terms: is a regulation of steroid metabolic process; is a regulation of small molecule metabolic process
Regulates: regulates cholesterol metabolic process
Child terms with annotated genes: regulation of cholesterol biosynthetic process (16); positive regulation of cholesterol metabolic process (11); negative regulation of cholesterol metabolic process (5)
Aspect: biological process
Evidence codes: IEA electronic annotation

Genes annotated directly: involved in, IEA (5):
ABCG1, ARV1, DGKQ, EPHX2, GNB3

Further genes annotated to more specific terms (17):
MBTPS2, APOA1, ABCG4, INSIG1, ERLIN2, SREBF1, ERLIN1, C7orf50, SCAP, AQP8, CH25H, GNAI1, LPCAT3, SREBF2, FGF1, PAQR3, MAPK3
